Disease: combined oxidative phosphorylation deficiency 45
Species: Rattus norvegicus
Database: Alliance of Genome Resources disease annotations
Description: A combined oxidative phosphorylation deficiency that has material basis in homozygous or compound heterozygous mutation in the MRPL12 gene on chromosome 17q25.3.
Identifier: DOID:0112113
Synonyms: COXPD45; MRPL12-RELATED CONDITION
Parent terms: is a autosomal recessive disease; is a combined oxidative phosphorylation deficiency
Evidence codes: IEA electronic annotation

Associated genes (1):
- Mrpl12 (mitochondrial ribosomal protein L12): implicated via orthology, IEA based on MRPL12 (Hsa)
